# ICD10:D3

Organism: Homo sapiens
Source: DISEASES (Jensen lab), knowledge channel; confidence from 1 to 5

Genes annotated directly (3):
- ACTB (actin beta): confidence 2, AmyCo
- ACTG1 (actin gamma 1): confidence 2, AmyCo
- LGALS7 (galectin 7): confidence 2, AmyCo

Genes annotated directly: confidence 4, AmyCo (5):
KRT1 KRT14 KRT5 ODAM PRL

Genes annotated directly: confidence 5, MedlinePlus (9):
RET, APC, SDHD, VHL, KIF1B, SDHA, SDHB, TMEM127, CTNNB1
